Organism: Homo sapiens
Source: Harmonizome dataset Pathway Commons Protein-Protein Interactions
Set type: interacting protein
Association: protein-protein associations from low-throughput or high-throughput protein-protein interaction data
Measurement: association by data aggregation

Genes (689):
ABI1, ABR, ACAP2, ACOT11, ACSF2, ACTN4, ADAM10, ADRM1, AGK, AHNAK, AIDA, AKT1S1, ANAPC7, ANKFY1, ANKRD11, ANXA1, ANXA11, ANXA2, ANXA3, ANXA4, ANXA5, ANXA6, ANXA7, ANXA9, AP1G1,
AP1M2, AP1S1, AP2A1, AP2A2, AP2B1, AP2M1, AP3B1, AP3D1, AP3M1, AP3S1, APPL2, ARAF, ARAP1, ARAP3, ARCN1, ARF1, ARF4, ARF6, ARFGEF1, ARFGEF2, ARFRP1, ARHGAP1, ARHGAP17, ARHGAP18, ARHGAP35,
ARHGAP8, ARHGEF1, ARHGEF10L, ARHGEF2, ARHGEF26, ARL1, ARL15, ARL2, ARL5A, ARL6IP1, ARL8A, ARL8B, ASAH1, ASPSCR1, ATG3, ATG5, ATG7, ATM, ATP6V0C, ATP6V0D1, ATP6V1A, ATP6V1B2, ATP6V1C1, ATP6V1C2, ATP6V1D,
ATP6V1E1, ATP6V1G1, ATP6V1H, ATR, BAIAP2, BAZ1A, BAZ1B, BCAP29, BCAP31, BCCIP, BET1, BIN1, BLOC1S1, BLOC1S2, BLOC1S4, BLOC1S5, BLOC1S6, BNIP1, CAB39, CACYBP, CADPS2, CALM1, CALR, CANX, CASK,
CCDC50, CCND1, CDC23, CDC42, CDC42BPB, CDC42BPG, CDC42SE2, CDC5L, CDIPT, CDK1, CDK11A, CDK4, CDK5, CENPV, CFL1, CHD3, CHD4, CHEK1, CHMP1A, CHMP1B, CHMP2A, CHMP5, CHMP6, CHP1, CIB1,
CISD2, CKAP5, CLASP2, CLCN7, CLN5, CLPB, CLTA, CLTC, CNN2, CNPY3, COG3, COG4, COG5, COMMD3, COPB1, COPB2, COPE, COPG1, COPZ1, CPLX1, CPNE1, CPNE3, CSNK1A1, CSNK1D, CSNK2A2,
CTNNB1, CTNND1, CTSA, CUX1, DCTN2, DCTN3, DDX5, DGKK, DGKQ, DIAPH1, DIDO1, DNM1L, DNM2, DNMBP, DOCK1, DOCK5, DOCK6, DOP1B, DST, DTNBP1, DUSP3, DYNC1H1, DYNC1I2, DYNC1LI1, DYNC1LI2,
DYNLL1, DYNLRB1, ECSIT, EGFR, EHD1, EHD4, EIF2B1, EIF2B2, EIF2B3, EIF2B4, EIF2B5, EIF2D, ELAVL1, ELMO3, EPB41L2, EPB41L5, EPHA2, EPHB2, EPS8, EPS8L2, EPS8L3, ERBB3, ERBIN, ERGIC1, ERGIC2,
ERGIC3, ERLIN1, ERLIN2, EXOC1, EXOC2, EXOC3, EXOC4, EXOC5, EXOC6, EXOC7, EXOC8, EXPH5, FERMT1, FGD3, FGD4, FIG4, FLII, FLNB, FLOT1, FNBP1L, FRMPD3, GAA, GADD45GIP1, GALC, GAPVD1,
GBA1, GBF1, GDI2, GIGYF2, GLYR1, GM2A, GNA11, GNAI1, GNAI2, GNAI3, GNAQ, GNAS, GNB1, GOLGA7, GOLPH3, GOLPH3L, GOLT1B, GOPC, GOSR1, GOSR2, GPRC5A, GRB2, GRIPAP1, GRTP1, GSK3B,
GTPBP1, HAUS1, HAUS3, HAX1, HCFC1, HGS, HIP1, HIP1R, HLA-B, HLA-C, HNF4A, HOOK1, HOOK2, HSPA1B, HTT, ILK, ILKAP, IPCEF1, IQGAP1, IQGAP2, IQGAP3, IRF9, IST1, ITPK1, JAK1,
KHDRBS1, KIF11, KIF1A, KIF20B, KIF2A, KIF4A, KIF5B, KIFC1, KLC1, KLC2, KLC4, KNTC1, LAMP1, LAMP2, LAMTOR3, LANCL1, LEMD3, LGMN, LGR5, LIN7C, LMO7, LRBA, LRCH4, LRP10, LSG1,
LYN, MAD2L1, MAP1S, MAP2K2, MAP2K3, MAP2K4, MAPK1, MAPK13, MAPK14, MAPK3, MAPK7, MAPK8, MAPK8IP3, MAPKAPK2, MAPKAPK3, MAPRE1, MARK2, MCM2, MOB1B, MON2, MOSPD2, MTOR, MVB12A, MVP, MYH9,
MYO6, MYO7B, MYOF, NAAA, NAGLU, NAPA, NAPG, NCAPG, NCSTN, NEDD1, NEK6, NEK9, NEU1, NF1, NF2, NIBAN2, NKIRAS2, NRAS, NRBP1, NSF, NSMCE3, NUDC, NUP50, OSBP, OSBPL10,
OSBPL11, OSBPL3, OSBPL8, OXSR1, PACSIN2, PCTP, PCYOX1, PDCD4, PDCD6, PDCD6IP, PDS5A, PDS5B, PDZD8, PGAM5, PHB1, PHB2, PHLDA2, PHLDA3, PICK1, PIK3C2B, PIK3R1, PIK3R4, PIN1, PITPNA, PITPNB,
PITPNM1, PKN2, PLA2G4A, PLA2G4B, PLEC, PLEK2, PLEKHA1, PLEKHA2, PLEKHA5, PLEKHA7, PLEKHF2, PLEKHG3, PLEKHH1, PLIN3, PLS1, PMF1, PPM1A, PPM1B, PPP1CA, PPP1CB, PPP1R7, PPP1R9B, PPP2CA, PPP2R1B, PPP2R2A,
PPP4R3A, PPP5C, PPT1, PRAF2, PRKAA1, PRKAB1, PRKAG1, PRKAR2A, PRKCD, PRKDC, PSAP, PSEN1, PTK2, PTK2B, PTP4A1, PTPN1, PTPN6, PTPN9, RAB10, RAB11B, RAB13, RAB14, RAB17, RAB18, RAB19,
RAB1A, RAB1B, RAB20, RAB21, RAB23, RAB25, RAB2A, RAB33B, RAB35, RAB3GAP1, RAB3GAP2, RAB43, RAB5A, RAB5B, RAB5C, RAB6A, RAB7A, RAB8A, RAB9A, RABAC1, RABEP1, RABL2A, RABL3, RABL6, RAC1,
RACGAP1, RACK1, RALA, RALB, RAN, RANBP1, RANBP17, RANGAP1, RAP1A, RAP1GDS1, RAP2B, RAPGEF4, RASL11A, RB1, RBX1, REPS1, RHEB, RHOA, RHOF, RHOG, RHOT1, RHOT2, RIC8A, RIF1, RIMS1,
RIN1, RINT1, RMND1, ROCK1, RPS6KA1, RPS6KA3, RPS6KA4, RPS6KA5, RRAS, RRAS2, RSF1, RSU1, RTN3, RUFY1, SACM1L, SAR1A, SCAMP1, SCAMP2, SCAMP3, SCAMP4, SCARB2, SCFD1, SCFD2, SCP2, SCYL1,
SDF4, SEC22B, SEC23A, SEC31A, SEC61A1, SEC61B, SEC61G, SEL1L, SELENBP1, SEPTIN10, SEPTIN11, SEPTIN14, SEPTIN2, SEPTIN7, SEPTIN8, SEPTIN9, SFT2D2, SFT2D3, SGK3, SH2D3A, SH3BP1, SH3GL2, SH3GLB1, SH3GLB2, SHB,
SHD, SIGMAR1, SKP1, SLC25A33, SLC30A9, SMAD2, SMAD4, SMC1A, SMC2, SMC3, SMC4, SNAP23, SNAP29, SNAPIN, SNF8, SNPH, SNTB2, SNX1, SNX12, SNX13, SNX14, SNX15, SNX17, SNX2, SNX27,
SNX3, SNX4, SNX5, SNX6, SNX7, SNX8, SNX9, SPC25, SPECC1L, SPTBN1, STAG1, STAM, STAMBPL1, STARD10, STARD5, STARD7, STAT1, STAT3, STAT5A, STAT5B, STAT6, STEAP3, STK38, STK39, STOML2,
STX12, STX16, STX17, STX18, STX3, STX4, STX5, STX7, STXBP2, STXBP3, SWAP70, SYK, SYNE2, SYNJ2BP, TAGLN2, TAOK1, TAOK3, TAP1, TAP2, TBC1D1, TBC1D10B, TBC1D15, TBC1D17, TBC1D4, TBC1D9B,
TEC, TELO2, TFRC, TGFBRAP1, TJP1, TJP2, TLN1, TLN2, TM9SF1, TMED1, TMED10, TNFAIP8, TNK1, TOM1, TP53BP2, TPX2, TRAPPC3, TRAPPC4, TRAPPC5, TRIM24, TRIM28, TRRAP, TSC1, TSG101, TTC19,
TTI1, TUBGCP2, TXLNA, TXLNG, TXN2, UCHL3, UHRF1, ULK3, UNC93B1, URGCP, USE1, USH1C, USO1, USP8, USP9X, VAC14, VAMP3, VAMP7, VAMP8, VAPA, VAPB, VASP, VAV2, VIPAS39, VPS11,
VPS16, VPS18, VPS25, VPS26A, VPS28, VPS29, VPS33A, VPS33B, VPS35, VPS36, VPS37B, VPS39, VPS45, VPS4A, VPS4B, VPS51, VPS52, VRK1, VTA1, VTI1A, WASF2, WASH2P, WASHC2A, WASHC4, WASHC5,
WASL, WDFY1, WDFY3, WLS, XPO4, XPO7, XPOT, YIF1A, YKT6, ZFPL1, ZFYVE1, ZW10, ZWILCH, ZWINT

Set: GOLIM4
golgi integral membrane protein 4. The Golgi complex plays a key role in the sorting and modification of proteins exported from the endoplasmic reticulum. The protein encoded by this gene is a type II Golgi-resident protein. It may process proteins synthesized in the rough endoplasmic reticulum and assist in the transport of protein cargo through the Golgi apparatus. [provided by RefSeq, Jul 2008] (NCBI Entrez Gene Database, 27333)
Link: http://www.ncbi.nlm.nih.gov/gene/27333
